Organism: Mus musculus
Source: miEAA, GO Annotations indirect mature

microRNAs (2):
mmu-miR-122-5p mmu-miR-186-5p

microRNA set: endothelial cell chemotaxis to fibroblast growth factor (GO:0035768)
